Transcription factor: HOXD3 (homeobox D3)
Species: Homo sapiens
Database: ChEA3 tissue library, muscle
Content: genes co-expressed with the factor in samples of this tissue

Co-expressed genes (300):
POLDIP2, GPR146, HOXA6, ACOT6, TSSK1A, GCSHP3, GPS2, CAPN3, PINK1, OR8T1P, RP11-486O13.5, RP11-574E24.3, MRLN, RP11-746M1.8, RP11-702H23.2, NCBP2L, HOXA7, RCC1L, MT1X, RP11-204M4.2, PPP1R2, ACR, PTCHD3P1, AC131097.4, MANEAL,
THTPA, PAIP2, RP11-505K9.4, MRPL46, WFIKKN2, TIRAP, ABHD16A, RP11-50E11.2, MUC22, SULT1A4, AK1, GCSHP5, FTCDNL1, SMIM2, AP002884.2, PIK3R6, VXN, LINC00674, BP-2171C21.2, RP11-213G2.1, KCNE2, RP11-1221G12.2, TBC1D14, TDH, RP11-506K19.1,
AC005255.5, KIAA0040, RP11-73B2.6, RP11-96L14.7, SFTA2, AC093063.2, NFATC3, RP11-322E11.6, RP11-613H2.1, RP11-795F19.5, FAM187B2P, TMEM61, PRR34, TMEM265, RP11-131M6.1, XXBAC-BPG181B23.6, TRDC, MISFA, HOXA9, RNASE7, SPTLC1P1, HLA-DRB6, MS4A15, RP11-369J21.13, HCG27,
RP11-15B24.3, SPDYE18, VPS11, SERGEF, UOX, RP11-96C23.11, KDM8, RNASE2, SRD5A2, ATP13A5, IGHE, RNF2P1, RP11-1223D19.2, SNX18P26, AC010547.9, SIGLEC22P, RP11-262H14.11, SIGLEC6, HSFY2, RP11-433C9.3, PFN1P3, GS1-600G8.4, CYP4A26P, CEACAM20, AC144568.4,
REG3A, RP11-81A22.5, LILRA3, CYP4F29P, E2F4, AC004381.8, RP5-937E21.8, RP11-236F9.2, GIMD1, CTD-2285G11.1, LGALS9, LMAN1L, TMEM247, RP11-343C2.7, RP11-440I14.4, GLUD1P6, ASCL5, PPP1R2P1, AC025263.3, CPLX3, TEX12, ANTXRLP1, PSPC1P1, CALHM6, SCGB1A1,
C3orf85, RP11-343C2.9, C11orf97, CYP4F2, MRPL35P3, RP11-382B18.5, PGBD4P3, SAA2-SAA4, XX-FW81066F1.2, ANKRD62P1, RP3-465N24.5, FAM25BP, ZFP92, PDZK1P1, RP11-322N21.2, NRN1L, FAM25A, RP5-1061H20.3, YTHDF3, RNF186, CTC-479C5.6, RP11-586K12.13, PARP4P3, RNY4P13, RP11-403I13.4,
ATXN3L, RP11-84A14.6, CYP4F25P, RP11-104G3.2, IMPA1P1, FAM238A, ENPP7P3, RP11-192N10.2, YPEL3, RP11-844P9.2, RP11-466P24.5, OR5H5P, RP11-402G3.5, DEFB109B, KIZ, GLUD1P3, OR5BT1P, TRIM26BP, RP4-614O4.11, RPSAP41, NOL12, CLEC20A, OR5BK1P, ACSM4, OR7E101P,
CTD-2313N18.7, RP11-55J15.2, DEFB131A, AC090958.5, KRTAP5-2, GJB4, RP11-108M9.5, RP11-113K21.3, RP11-403P17.5, CTD-2547E10.6, WHR1B, RP11-848G14.2, ANTXRL, OR2C3, SNX18P2, MIPEPP3, PRSS2, DPPA2P4, XXBAC-BPG32J3.20, TCL1B, NME2P1, PPP2R2D, AC003958.1, KRT41P, TUBAL3,
SASH3, AP000347.4, PPP1R2P2, RP11-508N22.9, RP11-141C7.5, TTC36, AC005779.2, RP11-294C11.9, RP11-23J9.7, HSD3B1, C1QTNF9, RP11-6L6.2, OOSP1, DEFB109D, OR4A40P, OR6E1P, CCDC196, PRSS51, NEURL4, RP11-27I1.4, FRG2KP, AGAP13P, TRGV3, RP11-553K23.2, RP11-474N8.9,
EEF1DP2, HCG22, UBE2Q2P6, RNASE3, RP11-475I24.9, PKD1L3, TRGV2, CCDC192, RP11-69H7.2, TRGV4, RP11-885B4.2, GOLGA8M, TEX21P, RP4-803A2.2, RAB28P5, ALPP, C6orf47, AL365273.1, MGAM2, ULK4P2, RP11-697N18.3, MBLAC1, FKBP4, CCM2L, TPTE2P3,
MRPS2, RAB44, KRT18P12, KRT17P5, ESRRAP2, RP11-106M3.2, AC007389.1, IFITM4P, RBFA, C3orf86P, RP11-741G21.1, OR4N2, RP11-346J10.2, GFER, HMGN2P27, RAB40AL, RP11-403I13.9, AC243587.1, HMGN2P5, CCNQ, NUPR2, RP11-119D9.4, SMURF2P1, MOXD2P, ENPP7P4,
RP11-77K12.5, ACMSD, AGAP10P, SPAAR, NINJ2, RP11-335G20.7, KIF28P, CD99P1, GRAMD4P2, RP11-529I21.2, RP11-1223D19.1, RP11-274B21.13, PPP1R2P6, PFN1P4, NSFL1C, INCA1, GRIFIN, MAGEB17, CELF6, FCGR1A, NBPF5P, C20orf204, CHST4, RP11-402G3.3, OVCA2
